Organism: Homo sapiens
Source: miEAA, NPInter mature

microRNAs (2):
- hsa-miR-505-3p
- hsa-miR-193b-3p

microRNA set: RP11-566K11
